protein depalmitoleylation
Mus musculus, Gene Ontology annotations

The removal of palmitoleyl group, a 16-carbon monounsaturated fatty acid (C16:1), from a lipoprotein.

Identifier: GO:1990697
Parent terms: is a protein deacylation; is a lipoprotein catabolic process
Aspect: biological process
Evidence codes: ISO sequence orthology; ISS sequence or structural similarity

Genes annotated directly (1):
- Notum (notum palmitoleoyl-protein carboxylesterase): involved in, ISS; ISO
